Organism: Homo sapiens
Source: Enrichr library Rummagene signatures
Set type: gene sets mined from supplementary tables of open-access papers
Resource: https://rummagene.com/

Labelled up (1165):
AADACL2, AASDH, AASDHPPT, ABAT, ABHD2, ACAD9, ACAP2, ACOT9, ACP1, ACP3, ACTR5, ACTR6, ADAMTS5, ADAMTS6, ADCYAP1R1, ADD1, ADNP, ADRM1, AGGF1, AGR2, AHI1, AKAP10, AKT1, ALDH1A3, ALG3,
ALKBH2, AMACR, AMBP, AMPH, ANAPC7, ANGPTL2, ANK2, ANK3, ANKDD1B, ANKRA2, ANKRD22, ANKS6, ANLN, ANO3, ANXA13, ANXA7, AP1AR, AP1G1, APC, APOA1, AQP1, AQP12A, AQP12B, AQR, ARB2A,
ARFGAP3, ARFGEF1, ARHGAP19, ARHGAP42, ARID4B, ARL13B, ARL6, ARMC3, ASB5, ASPH, ASPM, ATAD2, ATAD3A, ATAD3B, ATAD3C, ATAD5, ATF3, ATG10, ATG13, ATG7, ATP11B, ATP13A2, ATP1A1, ATP8A2, ATRNL1,
AUH, AURKA, AVP, B3GALNT2, B3GNT7, B4GALT1, BACH1, BAMBI, BARD1, BBS9, BCL9, BDNF, BEND6, BICD1, BICDL1, BLOC1S6, BLTP3B, BMP6, BMS1, BORA, BRCA1, BRCA2, BRD10, BRIX1, BRWD1,
BTF3, BUB1, BUB1B, C8A, CA7, CACNA1B, CACNB4, CALB2, CALCRL, CAMK2D, CAPN2, CAPN9, CASP2, CAST, CAVIN4, CCDC107, CCDC112, CCDC15, CCDC39, CCDC77, CCDC88C, CCDC91, CCN1, CCNA2, CCNB2,
CCND3, CCNE1, CCNH, CCNJL, CCT3, CCT6A, CD109, CD83, CDC14B, CDC14C, CDC20, CDC45, CDCA3, CDCA7L, CDH13, CDH18, CDH4, CDH7, CDH8, CDK1, CDK19, CDK5RAP2, CDK6, CDKN2A, CDT1,
CENPC, CENPE, CENPF, CENPH, CENPI, CENPK, CENPL, CENPM, CENPP, CENPU, CENPW, CEP128, CEP152, CEP290, CEP43, CEP44, CEP78, CERS3, CERS6, CFAP251, CFAP44, CFAP57, CGAS, CHD1, CHGA,
CHGB, CHIC2, CHMP5, CHORDC1, CHRNA1, CHRNA10, CIBAR1, CITED2, CKAP2, CKAP5, CKS1B, CLGN, CLIP1, CLIP2, CLSTN2, CLTA, CMBL, CNDP1, CNGB3, CNKSR3, CNOT6, CNTN3, COBLL1, COG3, COL27A1,
COPS5, CORO2A, CPAP, CPE, CPZ, CRADD, CREB3L2, CRELD2, CRHR2, CRYM, CTBP1, CTDP1, CUEDC1, CUL1, CWC27, CWF19L2, CXCR4, CYLD, CYP1B1, CYP24A1, DAB1, DACT2, DAPK1, DAPK2, DARS2,
DAW1, DBF4, DBR1, DCAF12, DCAF13, DCAF7, DCBLD1, DCK, DCLK1, DCLK2, DCLRE1C, DCP2, DCSTAMP, DCTD, DCTN5, DCUN1D3, DDAH1, DDHD1, DDHD2, DDT, DDTL, DDX24, DDX27, DDX47, DEPDC1B,
DEUP1, DGCR8, DGKQ, DGUOK, DHFR, DHFR2, DHX30, DHX33, DIAPH3, DIS3L, DISC1, DLGAP5, DLK1, DNA2, DNAAF1, DNAAF2, DNAAF5, DNAH10, DNAH9, DNAI1, DNAI4, DNAI7, DNAJA4, DNAJB4, DNAJB6,
DNAJC19, DNAJC24, DOCK3, DOCK9, DOP1A, DPH5, DPP6, DRC10, DRC7, DSC2, DTL, DTWD2, DUS2, DYDC1, DYM, DYNC2LI1, DZIP1, E2F1, E2F8, ECT2, EFNB1, EFR3A, EGR1, EHBP1, EHF,
EHHADH, EIF1AX, EIF1AY, EIF2AK4, EIF3A, EIF6, ELFN1, ELMOD1, ELP1, EME1, EML1, EML5, ENKUR, ENPEP, ENPP7, ENTPD4, ERAP1, ERC1, ERCC6L, ERI1, ESPN, ESRRG, EVA1A, EVI5, EVL,
EXD2, EXOC2, EYA1, EYA4, FABP7, FAM171A1, FAM184A, FAM20A, FAM81A, FAM91A1, FANCC, FANCD2, FANCG, FANCM, FAT1, FAT2, FAT3, FBXL13, FBXL17, FBXO22, FBXO39, FBXO8, FDPS, FEM1C, FEN1,
FER, FGF10, FGF13, FGF3, FGFR2, FIGNL1, FKTN, FLT1, FN3KRP, FNBP1L, FNDC3A, FOXK2, FRY, FRYL, FSD1L, FUT9, FXN, FXR1, FZD8, G2E3, G6PC2, GABARAPL1, GABARAPL3, GADD45B, GALNS,
GALNT5, GATM, GBA2, GCC2, GCG, GCHFR, GCNT1, GCNT7, GKAP1, GLDN, GLIS2, GLRB, GLT1D1, GLT8D1, GNAT3, GNB1L, GNG2, GNPTAB, GOLGA1, GOLGA3, GOLGA4, GPBP1, GPBP1L1, GPC1, GPC5,
GPR137C, GPR22, GRAMD2B, GRIA2, GRIA3, GTF2H4, GTF2I, GTSE1, GXYLT1, HACE1, HARBI1, HAS2, HASPIN, HAUS1, HAUS6, HAUS8, HBEGF, HCK, HDX, HEBP2, HECTD2, HELLS, HELQ, HERC4, HES6,
HJURP, HMGB2, HMGCR, HMGN3, HNMT, HNRNPM, HOOK1, HSDL2, HSF2, HSPA13, HSPA2, HSPA4L, HTATSF1, HTR1B, HTR2B, HUS1, HYLS1, IFFO2, IFT74, IFT88, IGSF11, IKBIP, INCENP, INPP5F, INTU,
IPO11, IQCH, IQUB, IRF1, ITCH, ITGB3, ITGB3BP, ITGB6, ITPR1, ITPR2, JAKMIP2, JPH3, KAT6A, KATNAL2, KCNAB1, KCND2, KCNF1, KCNG4, KCNIP4, KCNJ15, KCNJ2, KCNMA1, KCTD6, KDM3B, KDM4B,
KHDRBS2, KIAA0825, KIAA1217, KIAA1549, KIF11, KIF14, KIF15, KIF16B, KIF18A, KIF1B, KIF20A, KIF23, KIF2C, KIF4A, KIF4B, KIF6, KLF11, KLF13, KLF6, KLHDC2, KMT5B, KNTC1, KPNA2, LACTB2, LAP3,
LARP4B, LARS2, LCAT, LCORL, LECT2, LFNG, LGI1, LGR4, LHX3, LHX8, LIN7B, LMBRD1, LMNA, LMNB1, LMNB2, LONP1, LONP2, LOXHD1, LPGAT1, LPL, LRRC41, LRRC42, LRRFIP1, LRRK1, LRRN1,
LSP1, LTC4S, LTK, LTO1, LUC7L3, LY75, LY75-CD302, LYAR, MACC1, MAD2L1, MADD, MAN1A2, MAOA, MAP1B, MAP2, MAP2K5, MAP3K2, MAP6, MAPK8, MAPKAPK3, MARCKS, MARVELD2, MCM2, MCM3, MCM4,
MCM5, MCM6, MCTP1, MDFIC, MDN1, MEAK7, MED18, MED26, MEGF11, MEIG1, MERTK, METTL15, METTL15P1, MGARP, MIA3, MICU2, MINPP1, MIS12, MLC1, MLH1, MLIP, MLLT3, MMP16, MOCOS, MORC3,
MPC2, MPHOSPH10, MPP7, MRE11, MRPL17, MRPS27, MRPS35, MRTFB, MSANTD3-TMEFF1, MSH3, MSN, MTCL1, MTFR2, MTHFD2, MTHFD2L, MTMR3, MTOR, MTREX, MTUS2, MXD4, MYBL1, MYCBP2, MYCBPAP, MYLK3, MYLK4,
MYO10, MYO1E, NAA35, NAA50, NADK, NAPG, NARF, NASP, NAV3, NBAS, NBEA, NCAM2, NCAPD2, NCAPG, NCAPH, NCOR1, NDC1, NDC80, NDP, NDUFC1, NEDD4L, NEFL, NEFM, NEK2, NF2,
NFASC, NFIB, NFX1, NFYA, NFYB, NGLY1, NID1, NIN, NKTR, NLGN4X, NLGN4Y, NLN, NNT, NOG, NOL6, NOM1, NPHP3, NPM1, NPPB, NPTX2, NPY, NR2C2, NRAP, NRXN1, NRXN3,
NSD2, NSFL1C, NSUN2, NT5C2, NTRK2, NUDCD1, NUF2, NUP133, NUP98, NUSAP1, NVL, NXNL2, ODAD2, ODC1, OFD1, OGA, OGDHL, OIP5, OLA1, OLFM4, OLFML2B, OPN4, ORC6, OSBPL8, OSGIN1,
OTUD7B, OXR1, PACRG, PACS2, PAIP1, PAK5, PANX2, PARVA, PASK, PBK, PBX4, PCBP3, PCCA, PCDH15, PCM1, PCNA, PCSK5, PCYT1B, PDCD2, PDCD2L, PDCD7, PDE10A, PDE4B, PDE4D, PENK,
PER3, PEX10, PFDN1, PGGT1B, PGR, PHACTR2, PHAX, PHF6, PI4K2B, PIAS2, PIEZO2, PIGG, PIGV, PIK3C3, PIK3CA, PIK3R3, PITRM1, PKD2L2, PKN2, PLA2G15, PLA2R1, PLAU, PLCB1, PLCB4, PLCH2,
PLD1, PLEK, PLEK2, PLEKHH2, PLIN2, PLK1, PLPPR5, PLXNA4, PM20D2, PML, PNPLA8, POC5, POGLUT1, POLD3, POLQ, POLR1E, POLR3B, POMP, POP1, PPFIA1, PPIF, PPP6R3, PPWD1, PRC1, PRIM2,
PRKAR1B, PRKDC, PRORP, PROX1, PRPSAP2, PRR14L, PRRC1, PRTG, PSMA2, PTCD2, PTDSS2, PTGFRN, PTMS, PTP4A1, PTPN4, PTPRA, PTPRE, PTPRF, PTPRR, PTTG1, PTTG2, PTTG3P, PYCR2, RAB21, RAB27A,
RAB31, RAB36, RAB3C, RAB8A, RABEPK, RABGAP1, RAC1, RACGAP1, RAD18, RAD50, RAD51B, RAD52, RALB, RALGPS2, RAMP3, RANBP1, RANBP9, RASA1, RASA3, RASEF, RASSF5, RAVER2, RBBP6, RBL1, RBL2,
RBM17, RBM45, RCBTB1, RCL1, RDH10, RECK, RERG, REV3L, RFX7, RGS7, RGS9, RHOG, RHOQ, RIBC2, RIF1, RIOK1, RIOK2, RLN3, RMI1, RND3, RNF170, RNF20, RO60, ROBO2, ROR1,
ROS1, RPGR, RPGRIP1L, RPL21, RPN2, RPS28, RPS6KA6, RRAGD, RRBP1, RREB1, RRM2, RSBN1L, RSF1, RSPH1, RTKN2, RTN1, RTN4R, RTTN, RUMY1, RUMY2, RUMY3, RUMY4, RUNDC3B, RYR2, SACK1D,
SACS, SAMD13, SAR1B, SART3, SATB1, SCAF11, SCAMP1, SCGN, SCLT1, SCML2, SCN9A, SCYL2, SEC23A, SECISBP2, SECISBP2L, SEMA3C, SEMA6A, SERINC5, SERPINI1, SETBP1, SETD7, SFRP1, SGCG, SGMS2, SGO1,
SGPP1, SGTB, SH3BGRL2, SH3GL3, SHISAL2A, SHQ1, SHROOM1, SHROOM3, SINHCAF, SKA3, SKIC3, SKIC8, SLAIN1, SLBP, SLC12A2, SLC12A7, SLC16A3, SLC16A6, SLC16A8, SLC1A3, SLC1A4, SLC1A6, SLC22A3, SLC25A13, SLC26A1,
SLC26A5, SLC30A5, SLC35A3, SLC37A2, SLC38A7, SLC4A4, SLC6A4, SLF1, SLK, SLN, SMAD2, SMAD5, SMAP1, SMC2, SMC4, SMC6, SMOC2, SMTNL2, SNCAIP, SNX13, SNX16, SNX30, SOWAHC, SOX4, SP3,
SPAG6, SPARCL1, SPAST, SPATA17, SPATA4, SPECC1L, SPEF2, SPG11, SPICE1, SPOPL, SPTBN5, SPTLC1, SREK1, SREK1IP1, SRFBP1, SRGAP1, SRMS, SRP54, SSB, ST13, ST13P4, ST13P5, ST3GAL3, STAC, STAG1,
STAT1, STC2, STIL, STK11, STK39, STMN1, STOM, STXBP3, STXBP5, SUCNR1, SUMO1, SWT1, SYNJ2BP, SYT4, TACC3, TADA1, TAFA1, TAFA4, TAMM41, TARS1, TASOR, TBC1D23, TBC1D2B, TBC1D8, TBC1D9B,
TBCA, TBL1X, TBL1Y, TCF12, TDRD12, TDRD3, TDRD9, TEAD4, TECPR1, TEKT1, TEKT4, TENM2, TENT2, TENT4A, TENT5C, TERB1, TERF1, TESC, TET2, TEX9, TFDP2, TFPI, TGIF1, THBS2, THRB,
THSD7B, THUMPD1, THYN1, TINAG, TIPIN, TK1, TKT, TLK1, TLL2, TLNRD1, TM2D2, TM6SF1, TMC2, TMCC1, TMCC2, TMEFF1, TMEM100, TMEM121, TMEM164, TMEM184B, TMEM81, TMOD2, TMOD3, TMTC1, TMTC2,
TMTC4, TNFAIP1, TNFAIP3, TNNC1, TNPO1, TNS3, TOP2A, TOX3, TPBG, TPPP2, TPX2, TRAF3, TRAF6, TRAPPC3L, TRHR, TRIM14, TRIM36, TRIM37, TRIM59, TRIO, TRIP13, TRMT2A, TRMT6, TRPC1, TRPC4,
TRPC7, TRPV3, TRPV6, TSEN54, TSHZ3, TSLIG3B, TSPAN14, TTC14, TTC33, TTC8, TTF2, TTK, TTLL9, TUB, TUBA8, TUBB6, TULP3, TUT7, TWF2, TXNDC5, TXNDC9, UACA, UBA2, UBA5, UBAP2L,
UBE2J2, UBE2K, UBE2T, UBQLN1, UBR4, UBXN7, UFL1, UFSP2, UGCG, UGDH, UGGT2, UNC5C, UNC5D, UPF2, UPF3B, URI1, USP1, USP18, USP30, USP38, USP41P, USP44, USP47, UTP15, UTP25,
VAPA, VASH2, VCL, VEGFD, VPS13A, VPS26B, VPS50, VRK1, VWA5A, WAC, WASH2P, WASH3P, WASH4P, WASH6P, WASHC1, WASHC5, WDFY1, WDFY3, WDR26, WDR33, WDR36, WDR37, WDR41, WDR70, WDR76,
WDR77, WDR91, WDTC1, WNT5A, XPA, XPC, XPNPEP2, XPO4, XRCC4, XRCC5, XYLT1, YES1, YTHDC2, YWHAZ, ZBED4, ZBTB10, ZBTB43, ZBTB49, ZBTB7C, ZC4H2, ZCCHC2, ZDHHC21, ZDHHC3, ZFAND5, ZMAT5,
ZMYND19, ZNF106, ZNF143, ZNF236, ZNF385B, ZNF407, ZNF507, ZNF592, ZNF618, ZNF654, ZNF800, ZNF804A, ZP2, ZPLD1, ZXDC

Set: PMC4924856-pone.0157768.s010.xls-72h Vs 0H Up 0 6-Gene Symbol
Study: PMC4924856
